GO term: germ-line stem cell population maintenance
Species: Xenopus tropicalis
Database: Gene Ontology annotations
Description: Any process by which an organism or tissue maintains a population of germ-line stem cells.
Identifier: GO:0030718
Parent terms: is a stem cell population maintenance
Aspect: biological process
Evidence codes: ISS sequence or structural similarity

Genes annotated directly (1):
- piwil2 (piwi-like RNA-mediated gene silencing 2): acts upstream of or within, ISS
